Organism: Macaca mulatta
Source: Gene Ontology annotations
Aspect: molecular function
Evidence codes: IBA biological aspect of ancestor; IEA electronic annotation

Genes annotated directly (3):
- CES2: enables, IEA; IBA
- LOC699486: enables, IEA; IBA
- CES5A: enables, IEA; IBA

Genes annotated directly: enables, IEA (6):
- LOC707412
- TNFAIP6 (TNF alpha induced protein 6)
- DPH1 (diphthamide biosynthesis 1)
- ACHE (acetylcholinesterase)
- CEL (carboxyl ester lipase)
- BCHE (butyrylcholinesterase)

GO term: carboxylesterase activity
Catalysis of the reaction: a carboxylic ester + H2O = a carboxylate + an alcohol + H+.
Identifier: GO:0106435
Parent terms: is a carboxylic ester hydrolase activity
